# lower jaw alveolar sulcus

Organism: Mus musculus
Source: Alliance of Genome Resources curated wild-type expression
Aspect: anatomical structure

Genes expressed here (10):
- Dhrs7 (dehydrogenase/reductase 7): (TS23, RNA in situ) PMID:21267068
- Dpyd (dihydropyrimidine dehydrogenase): (TS23, RNA in situ) PMID:21267068
- Fam20c (FAM20C, golgi associated secretory pathway kinase): (TS22, immunohistochemistry) PMID:20644212; (TS27, RNA in situ) PMID:20644212; 3 more
- Far2 (fatty acyl CoA reductase 2): (TS23, RNA in situ) PMID:21267068
- Mmp13 (matrix metallopeptidase 13): (TS23, RNA in situ) PMID:21267068
- Postn (periostin, osteoblast specific factor): (TS28, immunohistochemistry) PMID:15386274; (TS25, immunohistochemistry) PMID:15386274
- Socs6 (suppressor of cytokine signaling 6): (TS23, RNA in situ) PMID:21267068
- Tmem59 (transmembrane protein 59): (TS23, RNA in situ) PMID:21267068
- Xbp1 (X-box binding protein 1): (TS22, RNA in situ) PMID:7693055
- Zfhx3 (zinc finger homeobox 3): (TS21, RNA in situ) PMID:39320016

Identifier: EMAPA:18291
Parent terms: is a alveolar sulcus; part of lower jaw
